Organism: Macaca mulatta
Source: Gene Ontology annotations
Aspect: biological process
Evidence codes: IEA electronic annotation

Genes annotated directly (1):
- VSIR (V-set immunoregulatory receptor): involved in, IEA

GO term: negative regulation of CD8-positive, alpha-beta T cell proliferation
Any process that stops, prevents or reduces the frequency, rate or extent of CD8-positive, alpha-beta T cell proliferation.
Identifier: GO:2000565
Parent terms: is a negative regulation of alpha-beta T cell proliferation; is a regulation of CD8-positive, alpha-beta T cell proliferation; is a negative regulation of CD8-positive, alpha-beta T cell activation
Regulates: negatively regulates CD8-positive, alpha-beta T cell proliferation
